# actin cytoskeleton (GO:0015629)

Organism: Caenorhabditis elegans
Source: WormEnrichr library GO Cellular Component AutoRIF Predicted zscore
Set type: genes predicted for the term from their co-expression with genes already linked to it

Genes (200):
acy-3, aex-3, afd-1, ajm-1, alg-1, apa-2, apl-1, atgp-1, B0198.3, bam-2, blmp-1, C02B10.3, C11E4.6, C34F6.10, camt-1, cdh-1, cdh-9, cfi-1, che-3, chts-1, clc-8, col-76, crb-1, daf-19, ddr-1,
ddr-2, deb-1, dep-1, dip-2, dlg-1, dnbp-1, dys-1, egl-10, egl-15, egl-19, egl-30, egl-44, egl-8, emb-9, ephx-1, eps-8, exc-5, exc-7, F07C6.4, F10G8.8, F11D5.1, F13D2.1, F14B8.5, F25F8.1, F26F12.3,
F28C1.3, F32B5.7, F42C5.9, F43B10.1, F54D1.6, fdgt-1, fln-2, fmi-1, fmil-1, frm-3, frm-5.1, frm-7, ftt-2, gck-4, gei-1, gfrl-1, gid-2, gldi-9, gly-6, gogo-1, gpb-1, grdn-1, H11E01.3, hbl-1, hda-4,
hif-1, hlb-1, hlh-30, hum-4, inx-1, inx-5, jac-1, jmjd-3.1, jph-1, K09F5.6, ketn-1, kin-2, kin-29, klc-2, klp-4, ldb-1, let-2, let-526, let-805, lev-10, lim-8, lin-14, lin-17, lin-59, lrch-1,
madd-2, magi-1, max-1, mca-3, mig-10, mig-38, mig-39, mig-6, mlk-1, mrp-1, nhl-1, nhr-3, nkb-1, nlr-1, osg-1, pan-1, par-1, pat-12, pat-2, pat-4, pitp-1, plc-1, plx-1, plx-2, prmn-1,
ptp-1, ptp-3, R03H10.2, rbc-1, rga-9, rgl-1, rig-1, rig-3, rig-6, rpm-1, rrc-1, rsf-1, sca-1, set-19, shn-1, slo-1, sma-9, smp-1, snf-1, soc-2, spc-1, spv-1, sup-12, sup-37, syd-1,
syd-2, syg-1, syg-2, T04B8.5, T23F2.2, T28D6.4, tag-278, tax-6, tln-1, tmc-2, tmem-24, tns-1, toca-1, toe-4, tpa-1, tsp-14, ttx-1, ttyh-1, tub-2, unc-112, unc-115, unc-116, unc-16, unc-2, unc-33,
unc-36, unc-44, unc-52, unc-53, unc-68, unc-70, unc-73, unc-82, unc-83, vab-10, vab-19, W03G11.4, W06H8.6, wdfy-3, wdr-62, Y39G10AR.11, Y43F8C.3, Y54G2A.26, Y64G10A.7, Y75B8A.6, zag-1, zfh-2, zfp-1, ZK287.1, zoo-1
